Organism: Mus musculus (genes given as human orthologs)
Source: Harmonizome dataset MPO Gene-Phenotype Associations
Set type: phenotype
Association: gene-phenotype associations from phenotyping studies of knockout mice
Measurement: association by various assays depending on phenotype

Genes (19):
- ALX1 (ALX homeobox 1)
- CARD10 (caspase recruitment domain family member 10)
- DLX5 (distal-less homeobox 5)
- DLX6 (distal-less homeobox 6)
- EFNA5 (ephrin A5)
- EPHA7 (EPH receptor A7)
- GRHL3 (grainyhead like transcription factor 3)
- HES1 (hes family bHLH transcription factor 1)
- INPP5E (inositol polyphosphate-5-phosphatase E)
- LMO4 (LIM domain only 4)
- LUZP1 (leucine zipper protein 1)
- NDST1 (N-deacetylase and N-sulfotransferase 1)
- OTX2 (orthodenticle homeobox 2)
- RAPGEF2 (Rap guanine nucleotide exchange factor 2)
- RPL38 (ribosomal protein L38)
- TFAP2A (transcription factor AP-2 alpha)
- TIAM1 (TIAM Rac1 associated GEF 1)
- ZIC2 (Zic family zinc finger 2)
- ZIC3 (Zic family zinc finger 3)

Gene set: anencephaly
Link: http://www.informatics.jax.org/searches/Phat.cgi?id=MP:0001890
